Organism: Homo sapiens
Source: Orphanet rare diseases and associated genes

Associated genes (1):
- CYP21A2 (cytochrome P450 family 21 subfamily A member 2): disease-causing germline mutation(s)

Disease: Classic congenital adrenal hyperplasia due to 21-hydroxylase deficiency, simple virilizing form
A form of classical congenital adrenal hyperplasia due to 21-hydroxylase deficiency characterized by abnormal genital development with variable levels of virilization in females, and normal genitalia in males in association with glucocorticoid insufficiency with absence of salt-wasting, accelerated growth velocity and bone maturation, premature adrenarche and precocious puberty leading to reduced adult height. Females have a normal uterus and various degrees of abnormal vaginal development.
Identifier: ORPHA:315311
Parent terms: is a Classic congenital adrenal hyperplasia due to 21-hydroxylase deficiency
